Organism: Homo sapiens
Source: Harmonizome dataset DepMap CRISPR Gene Dependency
Set type: cell line
Association: gene-cell line associations by sensitivity of cell line to gene knockdown
Measurement: relative cell proliferation

Genes (312):
ERF, THSD4, CHRFAM7A, CCDC25, IFNL2, LRFN1, ATP1A3, IL17REL, HPX, CGB7, CEP89, RIOX2, CALCOCO2, OR4K2, FOXA2, LPA, TDRD1, IFNL3, RBPMS, MYSM1, EIF2D, PLEKHO2, ZNF80, PCDHGB2, GPR142,
RARRES2, AREL1, SELENOT, HNRNPAB, BPNT1, ATAD3A, ZNF705B, MKI67, DHRS3, SLC7A9, PRR19, TMEM91, MTX2, IGF2, SPTBN4, C2orf80, PRAMEF1, CRYGC, ATP6V1B1, IQGAP3, GLB1, TSNARE1, SMAD3, HDAC4, INTU,
PHYH, SBSN, DYNLT1, TPD52L3, GNB5, PPTC7, LPCAT4, ZNF324B, FFAR2, SKAP1, ZNF860, SCGB2B2, PCDHA13, TMEM11, TMEM239, CALN1, ERICH4, RNASE13, GORASP1, SH3RF1, PRDX1, CLBA1, OR1A2, CYP2A13, CLIC3,
KLF10, TRAF7, KCTD1, ALOXE3, PRX, CATSPERG, BPI, AP1M1, ARL13B, TSSK4, SEPTIN11, RNF152, ATG2A, CAPN13, EPHB2, ACP7, MDM4, DACT3, TUBA4A, KLHDC3, ALOX15B, GALNTL6, GOLGA8M, CTIF, PROS1,
DVL1, SACK1D, ROPN1, TULP3, CHRNA5, TAPT1, STARD8, TCN1, MYBPC2, ZNF276, TLN2, CFAP44, ZNF879, FAM114A2, ZBTB3, ZFAND5, NFE2L2, CEACAM6, C1orf159, RASSF2, TSR3, XKR6, ACRBP, KHDC1L, ADGRG4,
HNF1B, GML, PROKR1, GREM1, OR9G1, WFDC9, GRPR, GABRB3, CPA5, GIMAP8, PCDHGC5, TUBB3, ARR3, TAGLN3, SMAGP, PIAS1, PEAK3, BBS1, MDH1B, MKRN1, MYO1G, LRRN2, OR4D2, ZNF526, SLC33A1,
TCF25, CLEC1A, HCN4, SIGLEC12, TNFRSF8, ZNF648, ST3GAL1, RASGRP4, ZNF513, IFT57, THOP1, GABRP, TAS1R2, MGAT4A, TPM2, PLPP7, RDH8, HTR2A, ELMOD3, DAPK2, ARSB, CIP2A, IL37, U2AF1L4, PSG2,
RASA4B, TPGS2, CCL14, DLGAP2, CHD7, TMIGD1, CNTNAP3B, SAXO4, FLG2, GABRA5, SLC24A1, RHNO1, SSX1, FAM135B, PLPP5, SCN5A, ZNF511, AGTR1, LGR4, HEATR5B, WDR44, CRX, SPATA31A3, KCNG1, BCKDHA,
COP1, OR5A1, KSR1, ITK, CACNB1, LETM2, TUBG2, BAZ2A, TM9SF4, CCND3, OR4B1, SLC16A12, ZACN, FOXJ2, ZNF536, KRT86, PPM1D, KRT33A, IGF2BP2, GYG1, ALDH1A2, RETREG3, RADIL, ERBB2, FAM194C,
SPINT2, CRIM1, CRK, MLC1, GALNT11, MAFK, CDA, MS4A8, KCNE1, OR5B21, PWWP3A, CPA6, ZNF780B, FGFBP1, HROB, PSME3, PACS2, PDLIM1, SLC10A6, OXNAD1, DLG5, GOLGA4, DOCK5, FLT3LG, IPO4,
MAD1L1, DGKD, TEAD4, SSR1, OR10A4, GDF2, ZDHHC23, CFAP263, PLEKHF1, ZNF16, SCN10A, PPIP5K2, ZNF629, UTS2, ITGA11, OR56B1, SNX15, ATP2C2, PLEKHB2, OR4N2, CIMIP2A, DNAJC19, MLX, CAND2, GOLGA6B,
FBXL6, ADGRA3, STOML2, CST4, WASHC2C, AKT2, UPK1A, ZNF425, SLC51B, TBC1D28, SH3YL1, CASZ1, SERTAD1, SLC35G3, ZNF469, SLC3A1, FBXW10B, CIB4, KIAA0232, PLG, IFNA21, GALNT16, ZNF91, SCAMP2, TRIT1,
ANP32D, MPEG1, SENP8, PLD3, RCVRN, RNASET2, HSDL1, LYZ, ARID5B, KRTAP4-3, HERC1, OR4K1

Set: A549
Link: https://depmap.org/portal/cell_line/ACH-000681
